oculoectodermal syndrome
Drosophila melanogaster, Alliance of Genome Resources disease annotations

An ectodermal dysplasia characterized by epibulbar dermoids and aplasia cutis congenita that has material basis in somatic mosaic mutation in the KRAS gene on chromosome 12p12.1.

Identifier: DOID:0111705
Synonyms: aplasia cutis congenita-epibulbar dermoids syndrome; Aplasia Cutis Congenita with Epibulbar Dermoids; oculoectodermal syndrome, somatic; OES; Toriello-Lacassie-Droste syndrome
Parent terms: is a ectodermal dysplasia; is a dermoid cyst
Evidence codes: IEA electronic annotation

Associated genes (1):
- Ras85D (Ras oncogene at 85D): implicated via orthology, IEA based on KRAS (Hsa)
